Transcription factor: VEZF1 (vascular endothelial zinc finger 1)
Species: Homo sapiens
Database: ChEA3 tissue library, innate immunity
Content: genes co-expressed with the factor in samples of this tissue

Co-expressed genes (300):
CGGBP1 ZNF624 MIA3 ZNF776 PARP11 USP42 FAM76B EPC1 FMR1 RIMOC1 NCOA1 PKN2 ARL13B ANKAR TRIM5 FRS2 SMARCA5 AIDA RPS6KC1 AZI2 BBS4 TIA1 JAZF1 UTP14C KIRREL3
GPBP1 RSBN1L CCDC82 DMTF1 CCNT2 NCOA6 CA13 EPC2 LEMD3 POLR2B ARMCX1 KAT2B TGIF2 TNKS2 TTC39A COBLL1 SMAD4 SENP6 RASSF8 HDIP1 CCDC117 ZNF658 NEXMIF ZNF699 RAB28
ARID2 ANGEL2 TRIM22 RNF11 CSRP2 BMPR2 DCK HSPA13 LARGE1 HDX NEDD1 ARID4B TXNDC16 ZMAT1 REV3L BRWD3 SHOC2 POPDC1 UBXN2A RBM27 MED13L C1GALT1 KLC2 TCF7L1 AMOTL2
EIF2AK2 ZBTB35 DHX36 EIF4ENIF1 ZSCAN12 RP11-9J18.1 USP9Y RNF146 ANKIB1 POU6F1 TENT4A SMCHD1 CUL4B KIF27 SCAPER CDC42EP4 KANSL1L ZBTB10 MTMR9 ZNF470 XRN1 SAMD4A FZD6 AMIGO2 RBM7
TLE4 HUNK SEMA3A TANC1 RAB12 PCNP ASAP3 TCF4 MPPED2 SCLT1 ATP8A1 PELI2 ZNF33B CPNE8 NIPA1 APPBP2 KMT2E RP11-767N6.2 TMEM64 DNAJC6 GGNBP2 MMRN1 MIDEAS CCDC186 RP11-64D22.1
ZDHHC17 CTC1 MSANTD4 ATF2 CSRNP2 MIER3 USP33 OR7A17 TUNAR PEX5 RNF122 IGKJ1 GPX7 CPLANE1 DYRK1A SYNE2 RTKN2 NPAP1P2 CCP110 ZBTB5 RBMXL1 GOLGA4 PRSS23 ZHX2 GDAP1
CHML PCMTD2 SLC52A3 ARL6IP6 SMU1 RP11-111F5.5 XXBAC-BPG111L9.11 YEATS2 FRYL SWT1 MARCHF7 ZNF549 RGS17 BRAF LATS1 MAP4K5 TLL2 PTP4A1 BCOR POGZ SESTD1 RB1CC1 RHBDD1 GTF2IRD2B STRBP
RP11-694O4.1 ZNF418 CASC3 PNRC2 SPATA31G1 RICTOR TTC21A CALHM5 ENTPD4 POT1 SMIM22 ZFX SLC34A2 RIMKLB BRD3 EPHB1 HID1 LRRC10 RABGAP1L MTA3 SCN1A PRKCE TSC22D2 EXOC6 WDR35
ZNF197 ZNF221 ZNF644 NCOA7 RP11-437B10.1 RBBP6 CTRL CHRNA6 CIBAR2 ADAMTS6 SIDT1 SRSF5 PLSCR4 CCSER2 CDK17 PALS1 RAB21 SRSF12 ARHGEF4 KANSL1 RPL13AP20 GABBR1 FAM43A FAM169A ZNF248
TOP1 POLR2M DNAJB4 PHF2 CSTF2T DNAH10OS CFAP300 FXYD6 SLC22A10 PACRGL RP11-820K3.2 WFDC2 RAB3GAP1 GTPBP1 ZNF92 CRYM ZNF280C ZNF654 LCA5L SP4 LECT2 ZNF778 RNF38 SLC38A1 UNC5C
ZNF660 BTBD3 STX7 SLC30A10 MVB12B KMT2A DACH2 ZNF33A SOSTDC1 APOBEC3F AFF3 CPEB2 SNX32 PPP4R2 ZNF28 ZAR1L SRGAP2C KRIT1 MAPK8 FGD1 CYFIP2 FAM161A GRIPAP1 BBX RAB6D
TMEM268 CUX2 SNIP1 SETP22 STOX1 RAB33B ICE2 GTF2A1 RGS7 RP11-163E9.1 ESR2 MIGA1 ST3GAL3 KBTBD2 PCDH9 HERC5 STX16-NPEPL1 ANKRD12 MAP1A SDK2 ZBTB18 ZCCHC14 IPMK BLTP1 PHC3
